# Abnormal Conotruncal Ridge Morphology MP:0010585

Organism: Mus musculus
Source: Enrichr library MGI Mammalian Phenotype Level 4 2024
Set type: genes associated with a phenotype
Resource: http://www.informatics.jax.org/

Genes (10):
- Fgfr2 (fibroblast growth factor receptor 2)
- Gata3 (GATA binding protein 3)
- Gata4 (GATA binding protein 4)
- Hhex (hematopoietically expressed homeobox)
- Myh10 (myosin, heavy polypeptide 10, non-muscle)
- Pkd1 (polycystin 1, transient receptor potential channel interacting)
- Rxra (retinoid X receptor alpha)
- Shroom3 (shroom family member 3)
- Sox4 (SRY (sex determining region Y)-box 4)
- Tll1 (tolloid-like)
